NONHSAG003899
Homo sapiens, miEAA, NPInter mature

microRNAs (18):
hsa-miR-613, hsa-miR-340-5p, hsa-miR-208b-3p, hsa-miR-429, hsa-miR-493-5p, hsa-miR-499a-3p, hsa-miR-370-3p, hsa-miR-200a-5p, hsa-miR-141-3p, hsa-miR-208a-3p, hsa-miR-500b-5p, hsa-miR-136-3p, hsa-miR-151a-3p, hsa-miR-379-3p, hsa-miR-140-3p, hsa-miR-20b-3p, hsa-miR-9-5p, hsa-miR-362-5p
